Organism: Homo sapiens
Source: ChEA3, Enrichr query co-occurrence library
Content: the 300 genes that most often appear with the factor in gene lists submitted for enrichment analysis

Co-occurring genes (299):
TINAGL1, IGFBP3, CPA4, PXDN, AURKB, LAMC2, ALDH1A3, SERPINE1, PTGS2, DLEC1, TGFBI, TNC, OSER1, EFEMP1, KRT7, WNT5A, COL1A1, CNTN1, INHBA, EGR1, EGFR, FST, POSTN, COL12A1, KRT19,
ADAMTS1, DUSP6, CCN1, CXCL10, FOS, PTHLH, LAMB3, COL5A1, BHLHE40, SEMA3C, DSP, CYP1B1, THBS1, HAS2, KLF4, SFRP1, CXXC1, CAV1, CDH11, MME, ADM, GPRC5A, AMIGO2, ANXA3, LOXL2,
FLRT2, SGK1, EGR2, KRT18, CCN2, SULF1, DCN, ATF3, IL6, SNAI2, BMP2, NPRL3, FN1, IGFBP6, PTX3, DKK1, ANGPTL4, PTP4A3, COL3A1, NRG1, VCAN, CDH13, CXCL12, MLF2, FOSL1,
FGFR1, NT5E, ADAM12, GATA6, FGFBP1, GJB2, DDR2, PRDM1, LOX, PLPPR3, SOX9, KRT8, GATA3, TGM2, CDH15, MEST, EDN1, SERPINB8, LPAR1, NR2F2, COL5A2, PDGFRA, EMP1, ANKRD1, LUM,
BMP4, CDH2, KIF26B, MEIS2, NNMT, LAMA4, TFPI2, HMGA2, TENM2, PLAU, GREM1, HOOK1, COL4A1, CSTB, SLIT2, ALDH1A2, NR2F1, PCDHB16, PHLDA1, DUSP12, THBS2, SFRP2, FLNC, COL1A2, FBN2,
CEMIP, AKAP12, CRABP2, PTN, NRP1, CYP26B1, GHR, STC2, MMP2, NTRK2, WT1, COL4A2, ANXA1, PITX2, MSX2, IGFBP5, TGFBR3, PDPN, HOOK2, PITX1, COL6A3, LRIG1, MMP10, LTBP3, EPHA2,
PLAT, MAFB, ID4, CCBE1, THBD, REXO2, MET, MMP3, PAPPA, CD44, CDKN1A, FHL2, RND3, KRT14, SOX11, MRTFA, KIT, CXCL14, ITGA6, FOSB, FLRT3, TIMP3, ITGA3, F2RL1, GPNMB,
MATN2, EPAS1, PTGIS, GJA1, ACTA2, SERPINB2, VSIG2, PTPRZ1, ETS1, IER3, KLF5, PPL, CAVIN2, BDNF, SLC7A11, CNN1, EGR3, MAMDC2, AREG, CCDC80, TGFB2, RGS2, DDIT4, SERPINE2, CTHRC1,
MYLK, KRT5, APCDD1, CCL2, PLPP3, AXL, PRSS23, MAF, CADM1, PKP1, PLAUR, DSC2, FBLN2, CCND2, KRT17, NID2, AHNAK, IGFBP4, SDC1, NPTX2, SPOCK1, CELSR1, MECOM, FBN1, FABP5P1,
PPARG, SULF2, SOX6, GAS1, COL14A1, RUNX1, TXNIP, NUAK1, ADRB2, ACKR3, ERRFI1, PDK4, C3, MMP9, CXCL1, TBX3, PDGFC, COL16A1, CDKN2B, PCDH7, EFNB2, PGF, IRS1, BTF3P11, BMP7,
PRNP, CXCL2, HS3ST3A1, GDF15, FGFR2, CCN4, TFPI, NFIB, TACSTD2, SVEP1, TWIST1, KCNMA1, MYC, SMIM29, HAS3, PLOD2, SLIT1, CLDN1, LIPG, NFE2L3, CCND1, SOCS2, ITGA2, WNT7B, DPP4,
PAMR1, NFIA, JUN, RELN, ACTG2, LGALS12, PLA2G4A, RGS4, CD36, VGLL3, LEF1, NPNT, EREG, KRT15, SLPI, SPRY1, UNC5B, GEM, CHEK2, FLT1, DUSP5, SLC7A5, VDR, NELL2

Transcription factor: BNC1 (basonuclin zinc finger protein 1)
